Organism: Homo sapiens
Source: Enrichr library DisGeNET
Set type: genes associated with a disease
Resource: https://www.disgenet.org

Genes (12):
APAF1, BCL2, CSF2, CXCL10, MYH7, OAT, SLC3A2, SLC7A2, SLC7A6, SLC7A7, SLC7A9, TLR4

Gene list: Lysinuric Protein Intolerance
